Disease: dilated cardiomyopathy 3C
Species: Rattus norvegicus
Database: Rat Genome Database disease ontology annotations
Description: A dilated cardiomyopathy that is characterized by severe arrhythmogenic dilated cardiomyopathy (DCM) with onset as young as the teen years but usually in the third to fifth decades of life and that has material basis in mutation in the gene encoding emerin (EMD) on chromosome Xq28.
Identifier: DOID:0051073
Synonyms: CMD3C
Parent terms: is a X-linked monogenic disease; is a dilated cardiomyopathy
Evidence codes: ISO sequence orthology

Genes annotated directly (1):
- Emd (emerin): ISO from OMIM; ISO from ClinVar PMID:28492532
